# RNA cap trimethylguanosine synthase activity

Organism: Gallus gallus
Source: Gene Ontology annotations
Aspect: molecular function
Evidence codes: IBA biological aspect of ancestor; IEA electronic annotation

Catalysis of two successive methyl transfer reactions from AdoMet to the N-2 atom of guanosine, thereby converting 7-methylguanosine in an RNA cap to 2,2,7 trimethylguanosine.

Genes annotated directly (1):
- TGS1 (trimethylguanosine synthase 1): enables, IBA; IEA

Identifier: GO:0071164
Synonyms: cap hypermethylase activity; RNA trimethylguanosine synthase activity
Parent terms: is a RNA methyltransferase activity; is a S-adenosylmethionine-dependent methyltransferase activity
